Organism: Caenorhabditis elegans
Source: WormBase phenotype annotations

Genes whose perturbation gives this phenotype (3):
- acr-9 (AcetylCholine Receptor): (allele) WB:WBVar00249428
- C40C9.15 (ncRNA): (allele) WB:WBVar00249428
- C40C9.16 (ncRNA): (allele) WB:WBVar00249428

Further genes annotated to more specific terms (13):
daf-28, pept-1, unc-63, daf-2, pdk-1, daf-1, age-1, daf-7, eat-6, catp-1, aap-1, daf-9, daf-12

Phenotype: DMPP response variant
Animals exhibit variations in their response to DMPP compared to that observed in control animals.
Identifier: WBPhenotype:0000681
Parent terms: is a drug response variant
Child terms with annotated genes: DMPP resistant (13)
